carcinoma, basal cell; carcinoma, squamous cell; melanoma; skin basal cell carcinoma; skin neoplasms; squamous cell carcinoma
Homo sapiens, Harmonizome dataset GAD Gene-Disease Associations

disease cluster belonging to disease group cancer (Genetic Association Database)

Set type: disease
Association: gene-disease associations curated from genetic association studies
Measurement: genetic association by data aggregation from genome-wide association and other genetic association studies

Genes (7):
- GSTM3 (glutathione S-transferase mu 3)
- FAS (Fas cell surface death receptor)
- CYP1A1 (cytochrome P450 family 1 subfamily A member 1)
- FASLG (Fas ligand)
- GSTT1 (glutathione S-transferase theta 1)
- GSTP1 (glutathione S-transferase pi 1)
- ERCC2 (ERCC excision repair 2, TFIIH core complex helicase subunit)
